# regulation of DNA repair

Organism: Nakaseomyces glabratus CBS 138
Source: Gene Ontology annotations
Aspect: biological process
Evidence codes: IEA electronic annotation

Any process that modulates the frequency, rate or extent of DNA repair.

Genes annotated directly (2):
- CAGL0F05621g: acts upstream of or within, IEA
- CAGL0H03553g: acts upstream of or within, IEA

Further genes annotated to more specific terms (2):
- CAGL0E04576g
- CAGL0K01815g

Identifier: GO:0006282
Parent terms: is a regulation of DNA metabolic process; is a regulation of cellular response to stress
Regulates: regulates DNA repair
Child terms with annotated genes: positive regulation of DNA repair (2)
